Relations of Homo sapiens RPSAP9 in curated interaction databases, through Pathway Commons

RPSAP9 interacts with EWSR1 (BioGRID) [PMID 24999758].